Organism: Gallus gallus
Source: miEAA, miRBase Seed family mature

microRNAs (1):
- gga-miR-6596-5p

microRNA set: CCGAGCC
